Compound: PSILOCIN
Species: Homo sapiens
Database: Probes & Drugs

Targets (20):
- HTR2C (5-hydroxytryptamine receptor 2C): biochemical pActivity 7.18; cellular pActivity 8.11
- NISCH (nischarin): biochemical pActivity 6.1
- ADRA2C (adrenoceptor alpha 2C): biochemical pActivity 5.36
- CPT2 (carnitine palmitoyltransferase 2): biochemical pActivity 6.99
- SLC6A4 (solute carrier family 6 member 4): biochemical pActivity 5.88
- ADORA2A (adenosine A2a receptor): biochemical pActivity 5.7
- HTR6 (5-hydroxytryptamine receptor 6): biochemical pActivity 7.14
- HTR1D (5-hydroxytryptamine receptor 1D): biochemical pActivity 7.72
- DRD1 (dopamine receptor D1): biochemical pActivity 7.7
- HTR1E (5-hydroxytryptamine receptor 1E): biochemical pActivity 7.36
- HTR1A (5-hydroxytryptamine receptor 1A): biochemical pActivity 6.96; cellular pActivity 6.25
- ADRA2B (adrenoceptor alpha 2B): biochemical pActivity 5.9
- HTR7 (5-hydroxytryptamine receptor 7): biochemical pActivity 7.14
- HTR2A (5-hydroxytryptamine receptor 2A): agonist; biochemical pActivity 7.62; cellular pActivity 7.7
- HTR1B (5-hydroxytryptamine receptor 1B): biochemical pActivity 6.52
- ADRA2A (adrenoceptor alpha 2A): biochemical pActivity 5.69
- HTR2B (5-hydroxytryptamine receptor 2B): biochemical pActivity 8.33; cellular pActivity 8.66
- ADORA2B (adenosine A2b receptor): biochemical pActivity 5.89
- HTR5A (5-hydroxytryptamine receptor 5A): biochemical pActivity 7.16
- DRD3 (dopamine receptor D3): biochemical pActivity 7.0
